regulation of embryonic development (GO:0045995)
Drosophila melanogaster, FlyEnrichr library GO Biological Process 2018

Set type: genes annotated to a Gene Ontology biological process

Genes (40):
WASp bnk upd1 zye Gbeta13F CG43324 cta msn CycA hop Rho1 PDZ-GEF nyo smog eIF4E1 mey wntD Pp2B-14D mfr tyn Top1 dyl dgrn RhoGEF2 tsl
SelG Rap1 lark Fmr1 ttk dia Tl m neo gcl Yp3 Ggamma1 pyd how Capr
